Organism: Homo sapiens
Source: miEAA, NPInter mature

microRNAs (27):
- hsa-miR-744-3p
- hsa-miR-323b-3p
- hsa-miR-190a-5p
- hsa-miR-92b-3p
- hsa-miR-767-3p
- hsa-miR-370-3p
- hsa-miR-561-3p
- hsa-miR-637
- hsa-miR-330-3p
- hsa-miR-296-3p
- hsa-miR-1183
- hsa-miR-1306-3p
- hsa-miR-3125
- hsa-miR-190b-5p
- hsa-miR-193b-3p
- hsa-miR-328-3p
- hsa-miR-369-3p
- hsa-miR-3191-3p
- hsa-miR-378a-5p
- hsa-miR-544a
- hsa-miR-433-3p
- hsa-miR-20b-3p
- hsa-miR-520g-3p
- hsa-miR-146a-3p
- hsa-miR-1178-3p
- hsa-miR-6893-3p
- hsa-miR-532-3p

microRNA set: CYB5R3
